microRNA set: protein localization to organelle
Species: Homo sapiens
Database: miEAA, miRPathDB GO Biological process mature

microRNAs (57):
hsa-miR-30a-5p hsa-miR-1301-3p hsa-miR-195-5p hsa-miR-143-3p hsa-miR-29b-1-5p hsa-miR-92a-3p hsa-miR-186-5p hsa-miR-708-5p hsa-miR-155-5p hsa-miR-181b-5p hsa-miR-18a-5p hsa-miR-128-3p hsa-miR-203a-3p hsa-miR-26a-5p hsa-miR-935 hsa-miR-615-3p hsa-miR-15a-5p hsa-miR-149-5p hsa-miR-138-5p hsa-miR-484 hsa-miR-3152-3p hsa-miR-195-3p hsa-miR-331-3p hsa-miR-16-5p hsa-miR-125a-5p
hsa-miR-1180-3p hsa-miR-625-3p hsa-miR-27a-3p hsa-miR-641 hsa-miR-205-5p hsa-miR-365a-3p hsa-miR-744-5p hsa-miR-30c-5p hsa-miR-17-5p hsa-miR-342-3p hsa-miR-31-5p hsa-miR-148a-3p hsa-miR-221-3p hsa-miR-193b-3p hsa-miR-3617-5p hsa-miR-125b-5p hsa-miR-1471 hsa-miR-324-3p hsa-miR-25-3p hsa-miR-15b-5p hsa-miR-144-3p hsa-let-7a-5p hsa-miR-423-3p hsa-miR-126-3p hsa-miR-100-5p
hsa-miR-101-3p hsa-miR-22-3p hsa-miR-199a-5p hsa-miR-378a-3p hsa-miR-200a-3p hsa-miR-3659 hsa-miR-223-3p
